Organism: Homo sapiens
Source: GenCC gene-disease validity submissions

Genes (1):
- NFIB (nuclear factor I B): moderate (autosomal dominant, Ambry Genetics); strong (autosomal dominant, Illumina) PMID:15632069 PMID:26021864; strong (autosomal dominant, Labcorp Genetics (formerly Invitae)) PMID:30388402; strong (autosomal dominant, G2P) PMID:30388402; 1 more

Disease: macrocephaly, acquired, with impaired intellectual development
Identifier: MONDO:0032658
